retinitis pigmentosa 33
Homo sapiens, GenCC gene-disease validity submissions

Identifier: MONDO:0012477

Genes (1):
- SNRNP200 (small nuclear ribonucleoprotein U5 subunit 200): definitive (autosomal dominant, Ambry Genetics); strong (autosomal dominant, Labcorp Genetics (formerly Invitae)) PMID:2444401 PMID:19710410; strong (autosomal dominant, PanelApp Australia) PMID:23847139 PMID:27735924; strong (autosomal recessive, PanelApp Australia) PMID:23847139 PMID:27735924; 1 more
